# PMC7934233-13059 2021 2293 MOESM8 ESM.xlsx-Fibroblast RXRB-gene RXRB

Organism: Homo sapiens
Source: Enrichr library Rummagene transcription factors
Set type: gene sets mined from supplementary tables of open-access papers
Resource: https://rummagene.com/

Genes (156):
RAD51, STXBP6, MT1X, UNC5B, DDIT4L, AK3, FARP1, ZNF618, PSG8, TP53I11, CEACAM6, PSG1, TMEM116, CDH2, JOSD1, POLR2E, BNC2, CDK11B, CHD6, ZC3H4, ANLN, ZNF880, ZEB2, INPP5A, PHF1,
CAPN7, TYW1, MLYCD, YEATS4, LTBP1, LUC7L, MAP2K7, ELP5, SYNGR2, SPECC1L, PRSS23, TPGS1, ADAMTSL5, ZNF583, TADA2B, PRRC2A, TYW1B, GRP, STK10, MAP4K3, BDH2, TM2D2, MEF2A, IL11RA, NCOA2,
COG2, ZNF322, NPEPL1, NAGA, ACP2, ULK3, PHLPP1, ROR1, PIGN, ZNF32, FOXN3, RNF38, YJU2, ARL6IP6, NR1D1, LCORL, PIGX, PPARG, PTGIR, ATG16L1, PSG6, ZNF280D, TK1, ABHD2, PELI3,
DIP2B, WDR18, TAPBP, NAV3, RABEPK, CNOT6L, POLH, EIF5A, EIF4E3, ANAPC16, SHLD2, PSAT1, CEACAM7, NGF, VIPAS39, GFPT2, RIC8B, PSG7, SLC31A1, DDHD2, CDK11A, APOC1, CENATAC, SSRP1, TMEM186,
KDELR2, CCDC61, XPNPEP3, NDUFS7, PSG4, PSG3, TCF19, CD151, ARHGAP31, PSMA4, LRIG1, CEACAM5, MDN1, AIMP2, CROT, RIPK3, AGAP3, CDC123, MTRR, PTPRN, UBTD1, C1RL, WDR43, TTC23, PCED1A,
RASSF8, INTS1, GSTT1, RIOK1, FAS, FAM50B, NIBAN1, DR1, CIT, MT2A, USP7, CEACAM1, ACADSB, DNAJA1, ZBTB14, PSG9, RNF168, THSD1, DACT3, SSR2, HAUS4, LDAH, SELENBP1, CEP85L, CMTR1,
MEGF6, EIF5AL1, SP1, CAVIN3, ITPRIP, WDR37

Study: PMC7934233
